Disease: Cystic leukoencephalopathy without megalencephaly
Species: Homo sapiens
Database: Orphanet rare diseases and associated genes
Description: Cystic leukoencephalopathy without megalencephaly is characterised by non-progressive leukoencephalopathy, bilateral cysts in the anterior part of the temporal lobe, cerebral white matter anomalies and severe psychomotor impairment. Less than 50 patients have been described in the literature so far. Inheritance is most likely autosomal recessive.
Identifier: ORPHA:85136
Parent terms: is a Leukodystrophy

Associated genes (2):
- NDUFA2 (NADH:ubiquinone oxidoreductase subunit A2): disease-causing germline mutation(s) (loss of function), PMID:28857146
- RNASET2 (ribonuclease T2): disease-causing germline mutation(s), PMID:19525954
